# MAPK7 (mitogen-activated protein kinase 7)

Organism: Homo sapiens
Source: KEA3, GTEx.coexp library
Content: genes co-expressed with the kinase across GTEx samples

Co-expressed genes (300):
AAR2, ABHD4, ABT1, ACTN4, ACTR5, ADAT3, AEBP2, AMMECR1, ANO10, AP5Z1, APEX2, APRT, AQR, ARF6, ARFIP1, ARHGDIA, ARHGEF19, ARNT, ARPC2, ATF6B, ATL3, ATP10D, ATP11B, ATP7A, ATXN3,
AVPI1, B3GALT4, BCL7C, BCL9L, BCORL1, BIN3, BRD4, BRPF1, BRWD3, C19orf33, C8orf58, CAPZB, CARD14, CASP2, CASTOR1, CCDC137, CCDC9, CD9, CD99P1, CDK12, CDYL, CHFR, CHIC2, CHST14, CLIC1,
CLIC3, CNN2, CNOT12, CPNE1, CRYBG1, CRYBG2, CTDP1, CTDSP1, CTTNBP2NL, DAXX, DBNL, DDB2, DENND6A, DGCR11, DGKA, DHX38, DHX8, DTX2, DUSP11, DVL2, EFNA4, EIF4A1, EIF4A3, EIF6, ELF1,
ELF4, EML3, EPHX3, EREG, EVC2, EVPL, FAM110A, FBXL12, FCHSD1, FOSL2, FRMD8, GATAD2A, GID8, GJB5, GNA15, GNAI3, GNB2, GNG12, GRHL3, GRN, HDAC7, HGS, HMG20B, HNRNPUL1, HOXA1,
IL18, INKA1, IQGAP1, ITPKC, ITPRIP, JAG1, JMJD8, KAT5, KAT6A, KCNK6, KCTD10, KCTD11, KDM5A, KHNYN, KLF3, KLF8, KLHL36, KMT5A, LAMP1, LDB1, LMNA, LRP10, LRRC42, LTBR, LYPD3,
MAML1, MAML3, MAP3K6, MAPK13, MBD2, MCM9, MED15, METRNL, MIR210HG, MNT, MOB2, MPP7, MPZL3, MR1, MROH6, MRTFA, MTA2, MVB12A, MYOF, N4BP1, NCCRP1, NCK1, NDEL1, NDST2, NECAP2,
NIBAN2, NKIRAS2, NOD2, NOTCH2, NRBP1, NRM, NXT1, ORMDL2, OSBPL5, OXSR1, PARP16, PCIF1, PCNX3, PDCD6IP, PDLIM2, PGM2, PHF13, PHLDB3, PIAS1, PIAS3, PIM1, PITX1-AS1, PKP3, PLCD1, PLEKHM1,
PLEKHN1, PLK3, PLP2, PLSCR3, PPL, PPP4C, PPP4R1, PRDM1, PRKD2, PROSER3, PTBP1, PTK6, PYM1, QRICH1, R3HCC1L, RAB1B, RAB34, RAB35, RAB38, RARG, RBM42, RCOR1, REEP4, RELA, RHOA,
RIPK1, RNF135, RNF40, RNH1, RNPEP, RPS6KB2, RTL8B, RUFY1, S100A10, SAMD4B, SCAF4, SCAMP2, SEMA3F, SEPTIN10, SERPINB8, SERTAD2, SERTAD3, SF3A1, SF3A2, SF3B4, SH3BP1, SH3GL1, SH3PXD2B, SIN3A, SIRT7,
SLC10A3, SLC25A43, SLC61A1, SLC71A2, SLURP1, SMAGP, SMARCD2, SMURF1, SNHG17, SNORD10, SNRPB, SNX33, SOWAHC, SP1, SPNS1, SPSB2, SPTLC1, SS18, SSH3, STAT6, STK24, STK38, SULT2B1, TAX1BP3, TBC1D10A,
TEAD3, TENT5B, TGFB1, TICAM1, TINF2, TLE3, TMEM109, TMEM115, TMEM154, TMEM179B, TMEM40, TMEM43, TMEM79, TNFRSF1A, TP53, TPD52L2, TPRA1, TPRG1, TRADD, TRAF7, TRERF1, TRIM38, TRIM4, TRIOBP, TRIP4,
TRIP6, TSPAN14, TSPO, TULP3, UNC45A, VANGL1, VAT1, VPS13B, VPS4B, WASF2, WDR1, WDR26, XXYLT1, YAP1, ZBTB7B, ZBTB7C, ZDHHC3, ZDHHC5, ZNF212, ZNF394, ZNF398, ZNF410, ZNF800, ZSCAN25, ZYX
